Organism: Homo sapiens
Source: Harmonizome dataset HMDB Metabolites of Enzymes
Set type: metabolite
Association: protein-metabolite associations by manual literature curation
Measurement: association by literature curation

Genes (34):
- APOA1 (apolipoprotein A1)
- APOA4 (apolipoprotein A4)
- APOA5 (apolipoprotein A5)
- APOB (apolipoprotein B)
- APOC3 (apolipoprotein C3)
- APOE (apolipoprotein E)
- CD36 (CD36 molecule (CD36 blood group))
- CEL (carboxyl ester lipase)
- CES1 (carboxylesterase 1)
- CETP (cholesteryl ester transfer protein)
- CPT1A (carnitine palmitoyltransferase 1A)
- CPT1B (carnitine palmitoyltransferase 1B)
- CPT2 (carnitine palmitoyltransferase 2)
- DGAT1 (diacylglycerol O-acyltransferase 1)
- DGAT2 (diacylglycerol O-acyltransferase 2)
- LIPA (lipase A, lysosomal acid type)
- LIPC (lipase C, hepatic type)
- LIPE (lipase E, hormone sensitive type)
- LIPF (lipase F, gastric type)
- LIPG (lipase G, endothelial type)
- LPL (lipoprotein lipase)
- MGLL (monoglyceride lipase)
- MOGAT1 (monoacylglycerol O-acyltransferase 1)
- MOGAT2 (monoacylglycerol O-acyltransferase 2)
- MOGAT3 (monoacylglycerol O-acyltransferase 3)
- MTTP (microsomal triglyceride transfer protein)
- P4HB (prolyl 4-hydroxylase subunit beta)
- PLB1 (phospholipase B1)
- PNLIP (pancreatic lipase)
- PNLIPRP1 (pancreatic lipase related protein 1)
- PNLIPRP2 (pancreatic lipase related protein 2 (gene/pseudogene))
- PNPLA3 (patatin like domain 3, 1-acylglycerol-3-phosphate O-acyltransferase)
- PNPLA4 (patatin like domain 4, phospholipase and triacylglycerol lipase)
- SLC27A1 (solute carrier family 27 member 1)

Gene set: TG(22:2(13Z,16Z)/22:1(13Z)/22:5(4Z,7Z,10Z,13Z,16Z))
Link: http://www.hmdb.ca/metabolites/HMDB54473
